PD091285
Homo sapiens, Probes & Drugs

Targets (4):
- OPRK1 (opioid receptor kappa 1): cellular pActivity 6.3
- OPRD1 (opioid receptor delta 1): cellular pActivity 6.06
- OPRL1 (opioid related nociceptin receptor 1): cellular pActivity 8.68
- OPRM1 (opioid receptor mu 1): cellular pActivity 6.11
